SOX15 (Homo sapiens): relations recorded in curated interaction databases

SOX15 interacts with ARID1A (IntAct/BioGRID) [PMID 35140242]; ARID1B (IntAct/BioGRID) [PMID 35140242]; ARID2 (IntAct/BioGRID) [PMID 35140242]; ATAD3A (IntAct/BioGRID) [PMID 35140242]; ATXN1L (IntAct/BioGRID) [PMID 35140242]; BCL7A (IntAct/BioGRID) [PMID 35140242]; BCL9 (IntAct/BioGRID) [PMID 35140242]; BCOR (IntAct/BioGRID) [PMID 35140242]; BHLHE40 (IntAct/BioGRID) [PMID 25416956]; BRIX1 (IntAct/BioGRID) [PMID 35140242]; C7orf50 (IntAct/BioGRID) [PMID 35140242]; CFTR (IntAct) [PMID 35156780]; CHD5 (IntAct/BioGRID) [PMID 35140242]; CIC (IntAct/BioGRID) [PMID 35140242]; COA7 (BioGRID) [PMID 35831314]; CUX1 (IntAct/BioGRID) [PMID 35140242]; DAP3 (IntAct/BioGRID) [PMID 35140242]; DDX24 (IntAct/BioGRID) [PMID 35140242]; DDX27 (IntAct/BioGRID) [PMID 35140242]; DDX50 (IntAct/BioGRID) [PMID 35140242]; DDX56 (IntAct/BioGRID) [PMID 35140242]; DHX30 (IntAct/BioGRID) [PMID 35140242]; DNTTIP1 (IntAct/BioGRID) [PMID 35140242]; DPF1 (IntAct/BioGRID) [PMID 35140242]; DPF2 (IntAct/BioGRID) [PMID 35140242].
SOX15 interacts with E2F6 (IntAct/BioGRID) [PMID 35140242]; EHMT1 (IntAct/BioGRID) [PMID 35140242]; EHMT2 (IntAct/BioGRID) [PMID 35140242]; EIF6 (IntAct/BioGRID) [PMID 35140242]; EP300 (IntAct/BioGRID) [PMID 35140242]; EYA4 (IntAct/BioGRID) [PMID 35140242]; FLI1 (IntAct/BioGRID) [PMID 35140242]; FOXC1 (IntAct/BioGRID) [PMID 35140242]; FOXK1 (IntAct/BioGRID) [PMID 35140242]; FOXP1 (IntAct/BioGRID) [PMID 35140242]; FOXP4 (IntAct/BioGRID) [PMID 35140242]; GNL2 (IntAct/BioGRID) [PMID 35140242]; GNL3 (IntAct/BioGRID) [PMID 35140242]; GPS2 (IntAct/BioGRID) [PMID 35140242]; GSE1 (IntAct/BioGRID) [PMID 35140242]; GTPBP4 (IntAct/BioGRID) [PMID 35140242]; HADHA (IntAct/BioGRID) [PMID 35140242]; HADHB (IntAct/BioGRID) [PMID 35140242]; HMG20A (IntAct/BioGRID) [PMID 35140242]; HNF1B (BioGRID) [PMID 35140242]; HNRNPUL1 (IntAct/BioGRID) [PMID 35140242]; HOXB9 (IntAct/BioGRID) [PMID 20211142, 35140242]; HP1BP3 (IntAct/BioGRID) [PMID 35140242]; HSFY1 (IntAct/BioGRID) [PMID 25416956]; HSFY2 (IntAct/BioGRID) [PMID 25416956].
SOX15 interacts with IGF2BP1 (IntAct/BioGRID) [PMID 35140242]; IGF2BP3 (IntAct/BioGRID) [PMID 35140242]; ILF2 (IntAct/BioGRID) [PMID 35140242]; KDM6A (IntAct/BioGRID) [PMID 35140242]; KIFC1 (IntAct/BioGRID) [PMID 35140242]; KMT2D (IntAct/BioGRID) [PMID 35140242]; KRI1 (IntAct/BioGRID) [PMID 35140242]; KRR1 (IntAct/BioGRID) [PMID 35140242]; LDB1 (IntAct/BioGRID) [PMID 35140242]; LMNB1 (BioGRID) [PMID 35831314]; LSM14A (IntAct/BioGRID) [PMID 35140242]; MBNL1 (IntAct/BioGRID) [PMID 35140242]; MNX1 (IntAct/BioGRID) [PMID 35140242]; MOV10 (IntAct/BioGRID) [PMID 35140242]; MRPL11 (IntAct/BioGRID) [PMID 35140242]; MRPL40 (BioGRID) [PMID 35831314]; MRPS16 (IntAct/BioGRID) [PMID 35140242]; MRPS17 (IntAct/BioGRID) [PMID 35140242]; MRPS18B (IntAct/BioGRID) [PMID 35140242]; MRPS22 (IntAct/BioGRID) [PMID 35140242]; MRPS23 (IntAct/BioGRID) [PMID 35140242]; MRPS27 (IntAct/BioGRID) [PMID 35140242]; MRPS31 (IntAct/BioGRID) [PMID 35140242]; MRPS34 (IntAct/BioGRID) [PMID 35140242]; MRPS5 (IntAct/BioGRID) [PMID 35140242].
SOX15 interacts with MRPS7 (IntAct/BioGRID) [PMID 35140242]; MRPS9 (IntAct/BioGRID) [PMID 35140242]; MRTO4 (IntAct/BioGRID) [PMID 35140242]; NCOA2 (IntAct/BioGRID) [PMID 35140242]; NCOA3 (IntAct/BioGRID) [PMID 35140242]; NCOR2 (IntAct/BioGRID) [PMID 35140242]; NFIA (IntAct/BioGRID) [PMID 35140242]; NFIB (IntAct/BioGRID) [PMID 35140242]; NFIC (IntAct/BioGRID) [PMID 35140242]; NFIX (BioGRID) [PMID 35140242]; NOC3L (IntAct/BioGRID) [PMID 35140242]; NOP2 (IntAct/BioGRID) [PMID 35140242]; NOP53 (IntAct/BioGRID) [PMID 35140242]; NR2C1 (IntAct/BioGRID) [PMID 35140242]; PAX5 (BioGRID) [PMID 35140242]; PAXIP1 (IntAct/BioGRID) [PMID 35140242]; PBRM1 (IntAct/BioGRID) [PMID 35140242]; PDCD11 (IntAct/BioGRID) [PMID 35140242]; PLCB3 (BioGRID) [PMID 35831314]; POU2F1 (IntAct/BioGRID) [PMID 35140242]; PPAN (IntAct/BioGRID) [PMID 35140242]; PPP3R1 (BioGRID) [PMID 33961781]; PRMT1 (IntAct/BioGRID) [PMID 35140242]; PRR12 (IntAct/BioGRID) [PMID 35140242]; PTCD3 (IntAct/BioGRID) [PMID 35140242].
SOX15 interacts with PWP1 (IntAct/BioGRID) [PMID 35140242]; RBM28 (IntAct/BioGRID) [PMID 35140242]; RBM34 (IntAct/BioGRID) [PMID 35140242]; RPS13 (IntAct/BioGRID) [PMID 35140242]; RRP1B (IntAct/BioGRID) [PMID 35140242]; RSL1D1 (IntAct/BioGRID) [PMID 35140242]; SATB1 (IntAct/BioGRID) [PMID 35140242]; SATB2 (IntAct/BioGRID) [PMID 35140242]; SIX4 (IntAct/BioGRID) [PMID 35140242]; SMCHD1 (IntAct/BioGRID) [PMID 35140242]; SRP72 (IntAct/BioGRID) [PMID 35140242]; SRRM2 (IntAct/BioGRID) [PMID 35140242]; SSB (IntAct/BioGRID) [PMID 35140242]; SSBP1 (IntAct/BioGRID) [PMID 35140242]; SSBP3 (IntAct/BioGRID) [PMID 35140242]; STAU1 (IntAct/BioGRID) [PMID 35140242]; TFAM (IntAct/BioGRID) [PMID 35140242]; TFAP4 (IntAct/BioGRID) [PMID 35140242]; TLE1 (IntAct/BioGRID) [PMID 35140242]; TLE3 (IntAct/BioGRID) [PMID 35140242]; TLE5 (IntAct/BioGRID) [PMID 35140242]; TOP1 (IntAct/BioGRID) [PMID 35140242]; TP53 (IntAct/BioGRID) [PMID 35140242]; TRMT1L (IntAct/BioGRID) [PMID 35140242]; TRPS1 (IntAct/BioGRID) [PMID 35140242].
SOX15 interacts with TSEN34 (BioGRID) [PMID 35831314]; UPF1 (IntAct/BioGRID) [PMID 35140242]; WIZ (IntAct/BioGRID) [PMID 35140242]; ZHX2 (IntAct/BioGRID) [PMID 35140242]; ZKSCAN4 (IntAct/BioGRID) [PMID 35140242]; ZMIZ2 (IntAct/BioGRID) [PMID 35140242]; ZNF281 (IntAct/BioGRID) [PMID 35140242]; ZNF512 (IntAct/BioGRID) [PMID 35140242]; ZNF608 (IntAct/BioGRID) [PMID 35140242]; ZNF609 (IntAct/BioGRID) [PMID 35140242]; ZNF644 (IntAct/BioGRID) [PMID 35140242]; ZNF703 (IntAct/BioGRID) [PMID 35140242].